# GOBP_NEGATIVE_REGULATION_OF_PEPTIDYL_SERINE_PHOSPHORYLATION

Organism: Homo sapiens
Source: MSigDB 2026.2.Hs, GO biological process

negative regulation of peptidyl-serine phosphorylation

Members (7):
NLRP2B, GADD45A, CNKSR3, PAQR3, DMTN, PTEN, RASSF2

Exact source: GO:0033137
